Coxsackievirus A12 VP4 protein
Homo sapiens, Enrichr library Virus-Host PPI P-HIPSTer 2020

Set type: human proteins that interact, or are predicted to interact, with a virus or viral protein
Resource: http://phipster.org/

Genes (19):
SFN EP300 YWHAZ YWHAG YWHAQ GSK3B SQSTM1 CSNK2A1 EGFR CDK2 SRC ATM YWHAB B2M UBD UBC YWHAE NMT1 YWHAH
